Organism: Homo sapiens
Source: Harmonizome dataset GeneRIF Biological Term Annotations
Set type: biological term
Association: gene-biological term associations from literature-supported statements describing functions of genes
Measurement: association by literature curation

Genes (49):
- ACE2 (angiotensin converting enzyme 2)
- ADAM10 (ADAM metallopeptidase domain 10)
- ADGRL3 (adhesion G protein-coupled receptor L3)
- APP (amyloid beta precursor protein)
- ARHGEF11 (Rho guanine nucleotide exchange factor 11)
- ARX (aristaless related homeobox)
- BDNF (brain derived neurotrophic factor)
- BSN (bassoon presynaptic cytomatrix protein)
- CALB1 (calbindin 1)
- CNR1 (cannabinoid receptor 1)
- COMT (catechol-O-methyltransferase)
- DISC1 (DISC1 scaffold protein)
- DTNBP1 (dystrobrevin binding protein 1)
- FLRT3 (fibronectin leucine rich transmembrane protein 3)
- FMR1 (fragile X messenger ribonucleoprotein 1)
- FYN (FYN proto-oncogene, Src family tyrosine kinase)
- GAD1 (glutamate decarboxylase 1)
- GAD2 (glutamate decarboxylase 2)
- GLUD1 (glutamate dehydrogenase 1)
- GLUL (glutamate-ammonia ligase)
- GNRH1 (gonadotropin releasing hormone 1)
- GRIK2 (glutamate ionotropic receptor kainate type subunit 2)
- GRIN1 (glutamate ionotropic receptor NMDA type subunit 1)
- GRIN2A (glutamate ionotropic receptor NMDA type subunit 2A)
- GRIN2B (glutamate ionotropic receptor NMDA type subunit 2B)
- GRIP1 (glutamate receptor interacting protein 1)
- GRM1 (glutamate metabotropic receptor 1)
- GRM3 (glutamate metabotropic receptor 3)
- GRM5 (glutamate metabotropic receptor 5)
- GRM7 (glutamate metabotropic receptor 7)
- HBEGF (heparin binding EGF like growth factor)
- ICAM1 (intercellular adhesion molecule 1)
- IFNA1 (interferon alpha 1)
- KLF5 (KLF transcription factor 5)
- NLGN1 (neuroligin 1)
- NOS1AP (nitric oxide synthase 1 adaptor protein)
- NPAS2 (neuronal PAS domain protein 2)
- ODC1 (ornithine decarboxylase 1)
- PPARG (peroxisome proliferator activated receptor gamma)
- S100B (S100 calcium binding protein B)
- SLC17A6 (solute carrier family 17 member 6)
- SLC17A7 (solute carrier family 17 member 7)
- SLC1A1 (solute carrier family 1 member 1)
- SLC32A1 (solute carrier family 32 member 1)
- SLC6A15 (solute carrier family 6 member 15)
- SLC6A9 (solute carrier family 6 member 9)
- SNCA (synuclein alpha)
- SOD1 (superoxide dismutase 1)
- TSPO (translocator protein)

Gene list: glutamatergic
